Organism: Mus musculus
Source: Gene Ontology annotations
Aspect: molecular function
Evidence codes: IBA biological aspect of ancestor; IEA electronic annotation; ISO sequence orthology

Genes annotated directly (2):
- Tapbpl (TAP binding protein-like): enables, IBA
- Tapbp (TAP binding protein): enables, IBA; IEA; ISO

Genes annotated directly: enables, ISO (11):
H2-K1, H2-Q10, H2-T23, H2-Q1, H2-L, H2-Q4, H2-Q2, H2-Q7, H2-D1, H2-Q8, H2-Q6

GO term: TAP complex binding
Binding to a TAP complex.
Identifier: GO:0062061
Parent terms: is a protein-containing complex binding
